GO term: mitotic DNA replication checkpoint signaling
Species: Candidozyma auris
Database: Gene Ontology annotations
Description: A signal transduction process that contributes to a mitotic DNA replication checkpoint.
Identifier: GO:0033314
Synonyms: mitotic cell cycle DNA replication checkpoint; mitotic DNA replication checkpoint; S-M checkpoint; S-M DNA replication checkpoint; signal transduction involved in S-M checkpoint
Parent terms: is a DNA replication checkpoint signaling; is a mitotic DNA integrity checkpoint signaling; is a mitotic G2/M transition checkpoint
Aspect: biological process
Evidence codes: IEA electronic annotation

Genes annotated directly: acts upstream of or within, IEA (9):
- B9J08_000412
- B9J08_002322
- B9J08_003937
- B9J08_004578
- B9J08_004596
- B9J08_004954
- B9J08_005418
- MEC1 (protein kinase MEC1)
- MEC3 (Mec3p)
